Organism: Homo sapiens
Source: Human Phenotype Ontology gene annotations

Genes with this phenotype in their diseases (2):
- SPINK5 (serine peptidase inhibitor Kazal type 5): Netherton syndrome (OMIM:256500, 5/5)
- GJB6 (gap junction protein beta 6): Hidrotic ectodermal dysplasia (ORPHA:189, occasional)

Phenotype: Brittle scalp hair
Fragile, easily breakable scalp hair.
Identifier: HP:0004779
Parent terms: is a Brittle hair
